Organism: Saccharomyces cerevisiae S288C
Source: Alliance of Genome Resources disease annotations
Evidence codes: IEA electronic annotation; IMP mutant phenotype; ISS sequence or structural similarity

Associated genes (1):
- DYN1 (dynein heavy chain): implicated, IMP PMID:31364990; ISS based on DYNC1H1 (Hsa) PMID:31364990 | implicated via orthology, IEA based on DYNC1H1 (Hsa), Dync1h1 (Mmu)

Disease: Charcot-Marie-Tooth disease axonal type 2O
A Charcot-Marie-Tooth disease type 2 that has material basis in heterozygous mutation in the DYNC1H1 gene on chromosome 14q32.
Identifier: DOID:0110175
Synonyms: autosomal dominant Charcot-Marie-Tooth disease type 2O; Charcot-Marie-Tooth disease, axonal, autosomal dominant, type 2O; Charcot-Marie-Tooth neuropathy, axonal, type 2O; CMT2O
Parent terms: is a Charcot-Marie-Tooth disease type 2; is a autosomal dominant disease
